Organism: Homo sapiens
Source: Enrichr library ARCHS4 Tissues
Set type: genes most highly and specifically expressed in a cell line or tissue across uniformly processed public RNA-seq samples
Resource: http://amp.pharm.mssm.edu/archs4

Genes (2315):
A2ML1, A4GALT, AADACL2, AADACL3, AADACP1, AADAT, ABCA12, ABCA4, ABCC6P1, ABCC6P2, ABHD17AP1, ABHD17C, ABHD5, ABLIM1, ABLIM2, ABLIM3, ABTB2, ACCSL, ACE2, ACER1, ACER2, ACKR3, ACOX2, ACP3, ACSM1,
ACSS3, ACY3, ADAMTS6, ADAMTS9, ADAMTSL1, ADAMTSL5, ADCY8, ADCY9, ADGRF4, ADGRF5, ADGRF5P2, ADGRG6, ADGRL2, ADH1C, ADIRF, ADPRH, AFAP1L2, AFDN, AGAP1, AGER, AGFG2, AGR2, AGR3, AGXT2, AHCYL2,
AHNAK2, AHR, AIF1L, AJUBA, AKAP14, AKAP3, AKR1E2, ALDH1A3, ALDH3A1, ALDH3B2, ALDOB, ALMS1, ALOX12, ALOX12B, ALOX15, ALOX15B, ALOXE3, ALS2CL, AMER1, AMOT, AMOTL1, AMOTL2, AMPD3, AMTN, ANKDD1B,
ANKEF1, ANKFN1, ANKHD1-EIF4EBP3, ANKRD29, ANKRD31, ANKRD35, ANKRD50, ANKRD52, ANKRD65, ANKRD66, ANKS1A, ANKS6, ANO1, ANOS1, ANP32CP, ANP32D, ANXA1, ANXA10, ANXA3, ANXA8, ANXA8L1, ANXA9, AP1M2, APBA1, APLF,
APOA4, APOB, APOBEC4, APOC3, AQP1, AQP2, AQP3, AQP4, AQP5, ARFGEF3, ARG1, ARHGAP10, ARHGAP11A, ARHGAP11B, ARHGAP20, ARHGAP23, ARHGAP24, ARHGAP27, ARHGAP29, ARHGAP31, ARHGAP32, ARHGAP35, ARHGAP39, ARHGAP40, ARHGAP42,
ARHGAP44, ARHGAP8, ARHGEF11, ARHGEF16, ARHGEF17, ARHGEF19, ARHGEF28, ARHGEF34P, ARHGEF35, ARHGEF37, ARHGEF38, ARHGEF5, ARMC10P1, ARMC3, ARRDC4, ARSJ, ASAP2, ASCL3, ASH2LP1, ASPG, ASPRV1, ASS1, ASS1P7, ASXL3, ATF7,
ATG9B, ATN1, ATOSA, ATP11A, ATP12A, ATP13A4, ATP2C2, ATP4A, ATP4B, ATP6V0A4, ATP6V0CP1, ATP6V1B1, ATP6V1C2, ATP6V1G3, ATP8B1, ATXN7, AUTS2, AVPI1, AVPR1A, AWAT1, AXDND1, AXIN2, AZGP1, B3GALT5, B3GNT3,
B3GNT8, B3GNT9, B4GALNT3, BAAT, BACE2, BAIAP2, BAIAP2L1, BAIAP2L2, BARX2, BASP1P1, BBOF1, BBOX1, BBS9, BCAR3, BCAS1, BCL2L2, BCL3, BCL9, BCL9L, BCL9P1, BCOR, BCORL1, BDKRB2, BEAN1, BET1L,
BHLHE41, BHMT, BICD2, BICDL2, BLNK, BMAL2, BMF, BMP2, BMP3, BMP4, BMS1P10, BMS1P15, BMS1P3, BMS1P7, BNC1, BNIPL, BOK, BPIFB1, BPIFB2, BPIFB3, BPIFB4, BPIFC, BRPF3, BRWD3, BSPRY,
BTBD16, BTBD8, BTC, C11orf16, C1orf116, C4BPA, C6, C7orf57, CA10, CA11, CA8, CAB39L, CABLES1, CACHD1, CACNA1S, CACNA2D2, CALB1, CALB2, CALCOCO1, CALML3, CAMK2N1, CAMSAP3, CAPN13, CAPN14, CAPN3,
CAPN5, CAPN6, CAPN8, CAPN9, CAPNS2, CAPSL, CARD18, CASKIN2, CASR, CASZ1, CATSPERD, CAV1, CBLC, CBLIF, CCDC120, CCDC121, CCDC146, CCDC187, CCDC190, CCDC33, CCDC6, CCDC60, CCDC68, CCDC7, CCDC78,
CCDC88C, CCDC89, CCL15-CCL14, CCL17, CCL3P1, CCND1, CCNG2, CCNJL, CCNO, CCNYL1, CCSER1, CD164L2, CD177, CD207, CD24P4, CD2AP, CD99P1, CDA, CDC20B, CDC42BPG, CDC42EP1, CDC42P6, CDC50B, CDH16, CDH26,
CDK18, CDK8, CDKL2, CDKL4, CDKL5, CDKN2B, CDON, CDR1, CDS1, CDSN, CDYL, CEACAM5, CEACAM6, CEACAM7, CEP128, CEP170B, CERS3, CFAP126, CFAP144, CFAP206, CFAP43, CFAP45, CFAP47, CFAP52, CFAP53,
CFAP61, CFAP65, CFAP77, CFAP91, CFTR, CGN, CGNL1, CHAC1, CHAD, CHIA, CHIAP2, CHMP4C, CHODL, CHST9, CIART, CIB2, CIBAR2, CICP13, CIDEB, CILK1, CIMAP1C, CIMAP2, CIMAP3, CIMIP2B, CISH,
CIT, CITED2, CLCA2, CLCA3P, CLCA4, CLCF1, CLCNKA, CLCNKB, CLDN1, CLDN16, CLDN18, CLDN19, CLDN2, CLDN3, CLDN4, CLDN7, CLDN8, CLDN9, CLEC2A, CLIC3, CLIC5, CLIC6, CLMN, CLXN, CMAHP,
CMKLR2, CMYA5, CNFN, CNGA1, CNKSR1, CNOT12, CNOT3, CNTN3, CNTN6, COBL, COBLL1, COL12A1, COL17A1, COL4A3, COL4A4, COL4A6, COL5A1, COPZ2, COXFA4L2, CP, CPA4, CPXM2, CRABP2, CRACDL, CRACR2B,
CRB3, CREB3L1, CREB3L3, CRIP1, CRISP2, CRISP3, CRYAB, CRYBG2, CRYBG3, CRYM, CST6, CSTA, CSTB, CTAGE4, CTAGE8, CTDSPL, CTF1, CTIF, CTNNA3, CTSE, CTSLP1, CTSLP6, CTTNBP2, CTTNBP2NL, CTXND1,
CWH43, CXCL17, CYP24A1, CYP26B1, CYP2A13, CYP2B7P, CYP2C18, CYP2C19, CYP2F1, CYP2F2P, CYP2G1P, CYP2J2, CYP2S1, CYP2T1P, CYP2W1, CYP4B1, CYP4F22, CYP4X1, CYP4Z1, CYP7B1, CYS1, CYSRT1, DAB1, DAB2, DAB2IP,
DACT2, DAPK1, DAPP1, DBNDD1, DCDC2, DCP1B, DCST2, DDI2, DDX39BP1, DEFB1, DENND2C, DEUP1, DGAT2L6, DHRS2, DHRS9, DHX32, DIO2, DIO3, DIP2C, DKK1, DKK2, DKK4, DLG2, DLG3, DLX3,
DLX4, DLX5, DMBT1, DMKN, DMRT2, DMRT3, DMRTA1, DMTN, DNAAF11, DNAAF3, DNAH10, DNAH11, DNAH12, DNAH3, DNAH5, DNAH6, DNAH9, DNAI1, DNAI2, DNAI3, DNAI4, DNAI7, DNALI1, DNASE2B, DNMBP,
DOCK1, DOCK9, DOK4, DOK7, DPY19L1P2, DPYS, DRC1, DRC10, DRC11, DRC4, DRC5, DRC7, DRD2, DSC1, DSC2, DSCAM, DSCAML1, DSG1, DSG2, DSG3, DSG4, DSP, DTHD1, DTNB, DTX2,
DTX2P1, DTX4, DUOX1, DUOX2, DUOXA1, DUOXA2, DUSP14, DUSP16, DUSP4, DUSP5, DUSP7, DUSP9, DYNC2I1, DYNLRB2, DYRK1B, DZIP1L, E2F8, ECEL1P2, ECM1, EDN1, EDN2, EDN3, EEIG1, EFEMP1, EFHD1,
EFNA1, EFNB2, EFS, EGF, EGFR, EGLN3, EHD2, EHD3, EHF, EHHADH, EIF3FP3, EIF4BP7, ELF3, ELF4, ELF5, EMP1, EMX1, EMX2, ENDOU, ENKUR, ENO4, ENPP3, ENTPD3, ENTPD8, ENTREP1,
EP300, EPAS1, EPB41L1, EPB41L4A, EPB41L4B, EPB41L5, EPC2, EPGN, EPHA2, EPHB3, EPHX3, EPN3, EPPK1, EPS8, EPS8L1, EPS8L2, EPS8L3, ERBB3, ERBB4, ERCC6, ERICH2, ERICH3, ERICH4, ERLN, ERP27,
ERRFI1, ERVV-1, ERVV-2, ESPL1, ESRP1, ESRP2, ESRRG, ETNK2, ETNPPL, ETV1, ETV2, ETV3, ETV5, EVA1A, EVC, EVC2, EVPL, EVPLL, EXOC6B, EXPH5, EYA1, EYA2, EYA4, F8A3, FABP6,
FAM110C, FAM131C, FAM149A, FAM167A, FAM174B, FAM177B, FAM180A, FAM184A, FAM193A, FAM216B, FAM222A, FAM222B, FAM25BP, FAM25EP, FAM25G, FAM27D1, FAM27E2, FAM3D, FAM81A, FAM81B, FANK1, FAT1, FAT2, FBN2, FBN3,
FBP1, FBXL13, FBXL14, FBXL7, FBXO32, FBXO34, FBXW10B, FBXW4, FCGBP, FDCSP, FER1L6, FERMT1, FGD6, FGF11, FGF9, FGFBP1, FGFR2, FGFR3, FHAD1, FHDC1, FHIP1A, FIGN, FILIP1, FILIP1L, FIZ1,
FKBP1B, FLG, FLG2, FLRT3, FMN1, FMO1, FMO2, FMO4, FMO6P, FMO9P, FMOD, FNDC3B, FOLH1B, FOLR1, FOSL2, FOXA1, FOXA2, FOXB2, FOXC1, FOXE1, FOXI1, FOXI2, FOXJ1, FOXJ2, FOXN1,
FOXN4, FOXO3B, FOXO6, FOXP4, FOXQ1, FRAS1, FREM1, FREM2, FREM3, FRMD7, FRS2, FSTL3, FTH1P20, FUT3, FUT6, FXYD2, FXYD3, FXYD4, FYCO1, FZD10, FZD8, GAB1, GAB2, GABRB2, GABRE,
GABRP, GALNT13, GALNT3, GALNT5, GAREM1, GAS2L2, GATA3, GATA4, GATA6, GATM, GBA3, GCOM1, GGA3, GGT3P, GGTLC1, GGTLC3, GGTLC5P, GHRL, GID4, GJA5, GJB1, GJB2, GJB3, GJB4, GJB5,
GJB6, GKN1, GKN2, GLCCI1, GLI2, GLI3, GLIS1, GLIS2, GLIS3, GLOD5, GLYATL2, GMNC, GNA14, GNA15, GNG12, GNRHR, GOLGA1, GOLGA2P7, GOLGA6L10, GOLGA6L17P, GOLGA6L2, GOLGA6L4, GOLGA6L5P, GOLPH3L, GOLT1A,
GPC5, GPR153, GPR39, GPR78, GPR87, GPRC5A, GPRC5D, GPRC6A, GPRIN2, GPX2, GPX3, GPX6, GRAMD2A, GRAMD2B, GRB14, GRB7, GREB1L, GRHL1, GRHL2, GRHL3, GRIP1, GRK1, GRPEL2, GSDMC, GSK3A,
GSTA1, GSTA2, GSTA3, GSTT2, GSTT2B, GTF2IP12, GTF2IP14, GUCY1A1, GYG2, GYPE, GYS2, H1-1, H2AC13, H2AC14, H2AC15, H2AC16, H2AC20, H2AC21, H2AC8, H2BC10, H2BC18, H2BC4, H2BC7, H2BC9, H2BP2,
H3C11, H3C12, H3C2, H3C3, H3C6, H3C7, H4C13, H4C2, H4C4, H4C5, H4C6, H4C8, HAND1, HAND2, HAO2, HAS3, HCAR2, HCG22, HEPHL1, HERC2P7, HHLA2, HIC2, HID1, HIF3A, HIVEP1,
HIVEP2, HLF, HMCN1, HMGA1P1, HMGCS2, HMOX1, HNF1B, HNF4G, HNRNPA1P33, HNRNPA1P8, HOMER1, HOMEZ, HOOK1, HOPX, HOXA1, HOXA13, HOXA2, HOXA7, HOXB3, HOXB5, HOXB6, HOXB8, HOXB9, HOXC10, HOXC13,
HOXC6, HOXD1, HOXD10, HOXD11, HOXD3, HOXD4, HOXD8, HOXD9, HPGD, HPN, HPSE2, HR, HRNR, HS3ST6, HSBP1L1, HSD11B2, HSF2BP, HSPB6, HSPB8, HTR1B, HTRA3, HYDIN, HYDIN2, IBSP, IFFO2,
IFNLR1, IFT54, IFT70B, IGF2, IGF2BP3, IGFBP3, IGFL1P1, IGFL2, IGFN1, IGIP, IGLV5-52, IGSF10, IGSF3, IGSF9, IKZF2, IKZF4, IL17RE, IL18, IL19, IL1A, IL1R1, IL1R2, IL1RAPL2, IL1RN, IL20RA,
IL20RB, IL22RA1, IL34, IL36A, IL36B, IL36G, IL36R, IL36RN, IL37, INAFM1, INAVA, INCENP, INPP5J, INTS4P2, IPO8P1, IQCH, IQSEC2, IQUB, IRF6, IRX1, IRX2, IRX3, IRX5, IRX6, ISX,
ITGA9, ITGB4, ITGB6, ITGBL1, ITIH6, ITLN2, ITPKC, ITPR3, ITPRID1, IVL, JADE3, JCAD, JMJD7, JMY, JPH1, JPH2, JUP, KAAG1, KANK4, KAT2B, KAZN, KCNA4, KCNC3, KCNH5, KCNIP3,
KCNJ1, KCNMA1, KCTD1, KCTD11, KCTD14, KCTD21, KCTD4, KCTD9P4, KDELR3, KDF1, KDM6A, KDR, KHDRBS2, KIAA0040, KIAA1217, KIAA1671, KIF12, KIF24, KIF26B, KIRREL1, KL, KLC3, KLF11, KLF3, KLF4,
KLF5, KLF7P1, KLHDC9, KLHL11, KLHL14, KLHL2P1, KLHL31, KLK1, KLK10, KLK11, KLK12, KLK13, KLK14, KLK3, KLK5, KLK6, KLK7, KLK8, KNG1, KPNA7, KPRP, KRT1, KRT12, KRT13, KRT14,
KRT15, KRT16, KRT16P6, KRT17, KRT17P3, KRT18, KRT18P23, KRT19, KRT19P1, KRT2, KRT20, KRT223P, KRT23, KRT24, KRT25, KRT26, KRT27, KRT3, KRT31, KRT33B, KRT34, KRT38, KRT39, KRT4, KRT40,
KRT5, KRT6A, KRT6B, KRT7, KRT71, KRT72, KRT75, KRT77, KRT78, KRT79, KRT8, KRT80, KRT84, KRT87P, KRT8P18, KRT9, KRTAP10-2, KRTAP2-3, KRTAP3-1, KRTAP5-8, KRTDAP, LAD1, LAMA3, LAMB3, LAMC2,
LAMP3, LANCL3, LATS2, LCA5, LCE2A, LCE5A, LCN1, LCN2, LDC1P, LDLRAD1, LDOC1, LEMD1, LEP, LGALS3, LGALS7, LGALS7B, LGALS9B, LGALS9C, LGALSL, LGR5, LHX1, LIMCH1, LIN7A, LINC01347, LIPF,
LIPK, LMO7, LMO7DN, LNX1, LNX2, LORICRIN, LPA, LPAR3, LPAR5, LRATD1, LRATD2, LRGUK, LRIG3, LRRC1, LRRC10B, LRRC15, LRRC18, LRRC20, LRRC23, LRRC31, LRRC37A13P, LRRC37A15P, LRRC37A4P, LRRC46, LRRC61,
LRRC71, LRRC75B, LRRC8E, LRRFIP1P1, LRRK1, LRRK2, LRRN4, LSM12P1, LTF, LURAP1L, LY6D, LY6G6C, LYNX1, LYPD2, LYPD3, LYPD5, LYPD6, LYPD6B, MAB21L4, MACC1, MAGI3, MAL, MAL2, MALL, MAML2,
MAML3, MAOA, MAP3K19, MAP3K9, MAP7, MAPK15, MAPK3, MAPK4, MAPK7, MAPRE2, MARCHF10, MARCHF3, MAST4, MATCAP2, MBNL2, MBOAT1, MCCD1, MCIDAS, MCU, MDFI, ME1, MECOM, MEF2D, MEIS3P1, MEOX2,
MERTK, MET, METTL27, MEX3A, MFAP3L, MFAP5, MGAM2, MICAL2, MID1, MID2, MIR1199, MISP, MITF, MLPH, MMEL1, MNMIP1, MOGAT2, MORN5, MOSPD3, MPP3, MPP7, MPZL2, MRGPRX2, MROH3P, MROH6,
MROH9, MRPL30P1, MRPL35P2, MS4A15, MS4A8, MSH4, MSLN, MSMB, MSMP, MST1L, MST1R, MSX2, MT1H, MTCL1, MTND4P9, MTRNR2L1, MTRNR2L10, MTRNR2L11, MTRNR2L12, MTRNR2L3, MTRNR2L5, MTRNR2L6, MTRNR2L8, MTSS2, MTURN,
MTUS1, MTUS2, MUC1, MUC12, MUC13, MUC15, MUC16, MUC17, MUC2, MUC20, MUC20P1, MUC21, MUC22, MUC3A, MUC4, MUC5AC, MUC5B, MUC6, MUC7, MUCL1, MUCL3, MXD1, MXRA5, MXRA8, MYBPHL,
MYCL, MYEOV, MYH14, MYL9, MYO16, MYO1A, MYO1B, MYO1C, MYO1D, MYO3A, MYO5B, MYO5C, MYOF, MYRF, MYRFL, MYRIP, MYZAP, N4BP1, N4BP3, NAGS, NAPSA, NATD1, NAV2, NBEAL2, NBPF25P,
NCAPGP2, NCBP2L, NCCRP1, NCK2, NCKAP5, NCOA2, NCOA6, NCOR2, NDNF, NDRG1, NDRG2, NEBL, NECTIN1, NECTIN4, NEDD4L, NEK10, NEK11, NEPNP, NET1, NEURL1B, NEXMIF, NFATC2, NFIX, NFKBIZ, NGEF,
NHERF2, NHS, NHSL1, NHSL3, NIBAN2, NID2, NIFKP1, NIN, NINL, NIPAL1, NIPAL4, NKX2-1, NKX3-1, NLRP10, NLRX1, NME5, NMRK1, NOTCH2NLA, NPAS2, NPC1L1, NPHS2, NPNT, NPY4R, NPY4R2, NPY6RP,
NR0B2, NR1D1, NR1H4, NR2E1, NR2F2, NR2F6, NR3C2, NRG4, NRK, NRSN1, NRTN, NSUN7, NTF4, NUAK2, NUDT16, NUDT16L2P, NUS1P1, NWD2, NXF2, NXF3, NXPE1, NXPE2, NYNRIN, OBP2A, ODAD2,
ODAD4, ODAM, ODF4, OLFM4, OMG, OR13E1P, OR1L8, OR2A3P, OR2A7, OR51Q1, OR52B6, OR5E1P, OR6L1P, OR7C1, OR7E122P, OR7E13P, OR7E14P, OR7E158P, OR7E22P, OR7E36P, OR7E47P, OR7E91P, OR8T1P, OSBP2, OSR1,
OTOP2, OTOP3, OTUB2, OTX1, OVCH2, OVOL1, OVOL2, OXGR1, P2RY2, P2RY4, P2RY6, P3H2, PABPC1, PABPC1P1, PABPC1P2, PABPC4L, PACSIN3, PADI1, PADI3, PAGE5, PAK6, PALM3, PALMD, PAPSS2, PARD3,
PARD3B, PARGP1, PARP4P2, PATJ, PATL1, PAX1, PAX2, PAX7, PAX8, PAX9, PBX2, PCDH1, PCDH20, PCGF2, PCLO, PCP4L1, PDE10A, PDE1A, PDE8B, PDK2, PDLIM1, PDLIM4, PDZD2, PDZK1IP1, PDZRN3,
PEBP4, PEG10, PEG3, PER3, PERM1, PERP, PEX12, PFN1P1, PGC, PGLYRP3, PGLYRP4, PHACTR2, PHACTR4, PHB1P11, PHC1P1, PHETA2, PHEX, PHF21A, PHKA1, PHLDB2, PHYHIP, PI3, PI4K2A, PID1, PIGCP1,
PIH1D2, PIK3C2B, PIK3C2G, PIM1, PIP, PIP5K1B, PITPNM3, PITX1, PITX2, PKDCC, PKHD1, PKP1, PKP3, PKP4, PLA2G1B, PLA2G2A, PLA2G2F, PLA2G4A, PLA2G4D, PLA2G4E, PLA2G4F, PLA2G7, PLAAT2, PLAAT5, PLAGL2,
PLB1, PLCD1, PLCD3, PLCH1, PLD1, PLEK2, PLEKHA4, PLEKHA6, PLEKHA7, PLEKHG1, PLEKHG4B, PLEKHG6, PLEKHG7, PLEKHN1, PLEKHS1, PLK2, PLP2, PLPPR1, PLS1, PLSCR5, PLXNA2, PLXNA4, PMS2P9, PNLIPRP3, PNMT,
POF1B, POLR3B, PORCN, POTEJ, POU2AF3, POU2F3, POU3F1, PPARD, PPARG, PPARGC1A, PPDPF, PPEF2, PPFIBP2, PPL, PPP1R13B, PPP1R13L, PPP1R14C, PPP1R1B, PPP1R1C, PPP1R26, PPP1R3B, PPP1R3C, PPP1R9A, PPP2R2C, PPP2R3A,
PRB3, PRB4, PRDM1, PRDM11, PRDM16, PRDM4, PRELID1P1, PRH2, PRICKLE1, PRICKLE2, PRKCZ, PRKD1, PRKG2, PRLR, PROSER2, PRR12, PRR15, PRR15L, PRR35, PRR36, PRR9, PRRG2, PRSS12, PRSS16, PRSS22,
PRSS27, PRSS3, PRSS8, PRTG, PRX, PRXL2B, PSAPL1, PSCA, PSG4, PSMA2P2, PSORS1C1, PSORS1C2, PTGER3, PTGES, PTGS2, PTHLH, PTK6, PTPN13, PTPN20CP, PTPN21, PTPN3, PTPRQ, PTPRU, PWWP2B, PWWP3B,
PXDNL, PYGO1, QSER1, RAB11FIP1, RAB11FIP5, RAB13, RAB15, RAB25, RAB27B, RAB36, RAB38, RAB7B, RAD51AP2, RAET1L, RAI1, RAI14, RANBP10, RANBP17, RANBP3L, RANBP9, RAP1GAP, RAPGEF3, RAPGEF5, RAPGEFL1, RAPH1,
RARB, RARG, RASAL2, RASGRF1, RASL11B, RASSF10, RASSF7, RASSF9, RBBP8NL, RBM47, RBMS2, RBMS2P1, RBP2, RBPMS, RCOR1, RDH12, RELL1, RFX6, RFX7, RGL1, RGL3, RGS22, RGS7BP, RGS9BP, RHCG,
RHOBTB2, RHOD, RHOU, RHOV, RHPN2, RIBC1, RIBC2, RIMBP2, RIMS1, RIPK4, RIPOR1, RMI2, RNASE1, RNASE7, RNASE8, RND3, RNF144B, RNF169, RNF180, RNF183, RNF208, RNF222, RNF223, RNF224, RNF225,
RNF38, RNF39, RNF43, ROPN1B, ROPN1L, ROR1, ROR2, RORC, ROS1, RPL10P1, RPL12P14, RPL13AP17, RPL23AP25, RPL23AP66, RPL39P5, RPL7AP7, RPRD2, RPS10P20, RPS15AP12, RPS15AP24, RPS15AP32, RPS15AP40, RPS15AP5, RPS15P9, RPS23P8,
RPS26P4, RPS26P55, RPS27P14, RPS27P20, RPS4XP7, RPS6KA2, RPS9P1, RPTN, RRAS, RREB1, RS1, RSPH1, RSPH4A, RSPO1, RTKN, RTKN2, RTL8B, RUNX2, RUSC2, RWDD4P2, S100A10, S100A11, S100A11P1, S100A11P2, S100A12,
S100A13, S100A16, S100A2, S100A3, S100A7, S100A7A, S100A8, S100A9, S100P, SACK1A, SACK1B, SACK1C, SACK1D, SACK1H, SAMD10, SAMD12, SAMD9, SAMTOR, SAP130, SASH1, SAXO2, SBSN, SCAF4, SCAND3, SCARA3,
SCEL, SCGB1A1, SCGB1C1, SCGB1C2, SCGB2A1, SCGB3A1, SCGB3A2, SCMH1, SCNN1A, SCNN1B, SCNN1G, SCTR, SCUBE2, SDC1, SDCBP2, SDK1, SDR16C5, SDR42E1, SDR9C7, SEC14L6, SEC24A, SEC24B, SELENBP1, SEMA3B, SEMA3E,
SEMA3F, SEMA4A, SEMA4G, SEMA6D, SEPTIN10, SEPTIN8, SERBP1P5, SERINC2, SERPINA1, SERPINA12, SERPINB11, SERPINB12, SERPINB13, SERPINB2, SERPINB3, SERPINB4, SERPINB5, SERPINB7, SERTAD2, SERTAD4, SERTM1, SETBP1, SETD2, SETD5, SFN,
SFTA2, SFTA3, SFTPA1, SFTPA2, SFTPB, SFTPC, SFTPD, SGK2, SGMS2, SH2D4A, SH3BGRL2, SH3BP4, SH3D19, SH3PXD2A, SH3PXD2B, SH3RF1, SH3RF2, SH3TC2, SHANK2, SHB, SHC3, SHROOM2, SHROOM3, SHROOM4, SIAH2,
SIK1, SIM1, SIPA1L3, SIRPAP1, SIX1, SIX2, SIX4, SIX5, SLAIN2, SLAMF6P1, SLC10A6, SLC12A1, SLC13A2, SLC18A3, SLC22A12, SLC22A23, SLC22A3, SLC24A1, SLC24A3, SLC25A23, SLC26A3, SLC26A9, SLC27A6, SLC28A3, SLC29A3,
SLC2A1, SLC2A10, SLC2A3P1, SLC34A1, SLC34A2, SLC39A2, SLC39A4, SLC44A3, SLC44A3-AS1, SLC44A4, SLC4A11, SLC5A1, SLC5A8, SLC5A9, SLC6A14, SLC6A19, SLC6A2, SLC6A9, SLC7A8, SLC9A2, SLC9A3P2, SLC9C2, SLCO2A1, SLCO4A1, SLCO4C1,
SLIT2, SLITRK6, SLK, SLPI, SLURP1, SMAD6, SMAD7, SMCO2, SMCO3, SMIM10L2B, SMIM22, SMIM43, SMIM5, SMTNL2, SMURF1, SMYD2, SNAI2, SNCG, SNX18P4, SNX24, SNX25, SNX31, SNX33, SNX9, SORBS2,
SORD2P, SOSTDC1, SOWAHB, SOWAHC, SOX10, SOX13, SOX15, SOX2, SOX21, SOX30, SOX5, SOX7, SP2, SP3P, SP5, SP6, SPAG1, SPAG17, SPAG6, SPATA18, SPATA6, SPATS1, SPDEF, SPEF1, SPHKAP,
SPINK1, SPINK13, SPINK5, SPINK6, SPINK7, SPINK8, SPINT1, SPMAP2, SPMIP6, SPNS2, SPP1, SPRED2, SPRR1B, SPRR2A, SPRR2D, SPRR2F, SPRR3, SPRY4, SPSB1, SPTBN2, SPTSSB, SPX, SRC, SRCAP, SRD5A2,
SRPX2, SRRM1P3, SSH3, SSX2, ST13P20, ST14, ST6GALNAC1, ST6GALNAC2, ST6GALNAC5, STARD10, STARD13, STC1, STEAP4, STK35, STK39, STN1, STOML3, STOX2, STPG2, STRN, STX19, STXBP6, STYK1, SUFU, SULT1C3,
SULT2B1, SUSD2, SUSD4, SVIL, SYBU, SYNPO, SYT17, SYT8, SYTL2, SYTL4, SYTL5, TAB3, TACC2, TACSTD2, TAF15, TAF4, TANC1, TANC2, TBC1D2, TBC1D22B, TBC1D25, TBC1D3C, TBC1D3E, TBL1Y, TBX10,
TBX18, TBX3, TC2N, TCEA3, TCF20, TCHH, TCIM, TCN1, TCP10L2, TCP11, TCP11L1, TCP11L2, TDRD5, TDRD6, TDRP, TEAD1, TEAD2, TEAD3, TEC, TEKT1, TEKT4, TENT5B, TENT5C, TESK1, TET1,
TET2, TET3, TEX26, TFAP2A, TFAP2B, TFAP2C, TFCP2L1, TFF1, TFF2, TFF3, TGFA, TGFB2, TGFB3, TGIF1P1, TGM1, TGM2, TGM3, TGM4, TGM5, TGM7, TH, THAP12P5, THRA, THRB, THRSP,
THSD4, THSD7A, TICAM1, TINAG, TINCR, TJP1, TJP2, TJP3, TLCD3A, TLK1P1, TLL1, TLX1, TM4SF1, TMC5, TMCC1, TMCO4, TMED10P1, TMEM125, TMEM139, TMEM184A, TMEM190, TMEM232, TMEM238, TMEM238L, TMEM253,
TMEM255A, TMEM40, TMEM52B, TMEM54, TMEM61, TMEM63B, TMEM72, TMEM79, TMEM86A, TMEM92, TMOD3, TMPPE, TMPRSS11A, TMPRSS11B, TMPRSS11D, TMPRSS11E, TMPRSS11F, TMPRSS11GP, TMPRSS13, TMPRSS2, TMTC2, TNFRSF21, TNFSF11, TNFSF12, TNK1,
TNNT1, TNNT3, TNPO1P2, TNS1, TNS2, TNS4, TNXB, TOM1L1, TOX3, TP53BP2, TP53I11, TP53INP2, TP63, TP73, TPPP, TPPP3, TPRG1, TPT1, TPT1P10, TPT1P13, TPT1P14, TPT1P2, TPT1P3, TPT1P4, TPT1P5,
TPT1P6, TPT1P9, TRAF6, TRAK2, TREX2, TRIB1, TRIM16, TRIM2, TRIM29, TRIM32, TRIM62, TRIM71, TRIML1, TRIOBP, TRIP10, TRL-AAG2-3, TRPS1, TRPV3, TRPV4, TRPV6, TSC22D2, TSGA10, TSPAN1, TSPAN12, TSPAN8,
TSPY5P, TSPYL5, TST, TTC22, TTC29, TTC39A, TTC41P, TTC6, TTC9, TTLL1, TTLL11, TUBA4B, TUBB8, TUBB8P11, TUBBP5, TUFT1, TULP3, TYROBP, UBAP1, UBAP2, UBD, UBN1, UBXN10, UCMA, UGT1A6,
UGT2B7, UGT3A1, UNC13B, UNC93A, UOX, UPK1A, UPK1B, UPK2, UPK3A, UPK3B, USH1C, USH1G, USP2, USP25, USP43, USP51, USP54, USP6NL, UTRN, VANGL1, VANGL2, VASN, VDAC1P4, VEPH1, VGLL1,
VGLL3, VN1R82P, VPS37C, VSIG10L, VSIG2, VTCN1, VWA3A, VWA3B, VWA8, WASF3, WASL, WDR38, WDR49, WDR72, WFDC10B, WFDC12, WFDC13, WFDC2, WFDC5, WFDC6, WIF1, WNK2, WNT11, WNT2, WNT4,
WNT5A, WNT7A, WNT7B, WNT9A, WT1, WWC1, WWC2, WWTR1, XAGE2, XCR1, XDH, XG, XKRX, XPNPEP2, XRCC1, YAP1, YBX1P1, YBX1P6, YBX3P1, YOD1, YPEL2, ZBBX, ZBED2, ZBED3, ZBTB39,
ZBTB4, ZBTB42, ZBTB45P1, ZBTB47, ZBTB5, ZBTB7B, ZBTB7C, ZC3H12C, ZCCHC2, ZDHHC1, ZDHHC11B, ZFHX2, ZFHX3, ZFP28, ZFP3, ZFP36, ZFYVE1, ZFYVE9, ZG16B, ZHX2, ZKSCAN2, ZKSCAN8P1, ZMYND10, ZMYND12, ZNF106,
ZNF132, ZNF134, ZNF135, ZNF142, ZNF185, ZNF204P, ZNF209P, ZNF214, ZNF236, ZNF300P1, ZNF311, ZNF319, ZNF322P1, ZNF362, ZNF365, ZNF385B, ZNF398, ZNF402P, ZNF407, ZNF41, ZNF416, ZNF425, ZNF454, ZNF460, ZNF462,
ZNF488, ZNF503, ZNF507, ZNF57, ZNF572, ZNF574, ZNF580, ZNF592, ZNF597, ZNF607, ZNF608, ZNF609, ZNF618, ZNF629, ZNF676, ZNF703, ZNF704, ZNF710, ZNF726, ZNF727, ZNF729, ZNF730, ZNF736P9Y, ZNF750, ZNF75A,
ZNF782, ZNF784, ZNF812P, ZNF823, ZNF827, ZNF860, ZNF91, ZNHIT6, ZNRF2P2, ZPBP, ZSCAN12P1, ZSWIM4, ZSWIM5, ZXDA, ZXDB

Gene list: AMNIOTIC FLUID
